# Fibroblast, Skin, Cutaneous Squamous Cell Carcinoma

Organism: Homo sapiens
Source: CellMarker 2.0
Tissue: Skin
Condition: Cutaneous Squamous Cell Carcinoma

Marker genes (2):
- CFD (complement factor D): experiment (PMID 34934042)
- APOD (apolipoprotein D): experiment (PMID 34934042)

Cell Ontology: CL:0000057
Papers: Single-cell transcriptomic analysis reveals the critical molecular pattern of UV-induced cutaneous squamous cell carcinoma. Cell death & disease 2021 (PMID 34934042)
